GO term: ribose phosphate diphosphokinase activity
Species: Xenopus laevis
Database: Gene Ontology annotations
Description: Catalysis of the reaction: D-ribose 5-phosphate + ATP = 5-phospho-alpha-D-ribose 1-diphosphate + AMP + 2 H+.
Identifier: GO:0004749
Synonyms: ribose-phosphate pyrophosphokinase activity
Parent terms: is a diphosphotransferase activity
Aspect: molecular function
Evidence codes: IEA electronic annotation; ISS sequence or structural similarity

Genes annotated directly (4):
- prps1.L (phosphoribosyl pyrophosphate synthetase 1 L homeolog): enables, IEA
- prps2.L (phosphoribosyl pyrophosphate synthetase 2 L homeolog): enables, IEA; ISS
- prps2.S (phosphoribosyl pyrophosphate synthetase 2 S homeolog): enables, IEA
- prpsap1.L (phosphoribosyl pyrophosphate synthetase-associated protein 1 L homeolog): enables, IEA
